Arthritis psoriatic
Homo sapiens, miEAA, MNDR precursor

microRNAs (410):
hsa-let-7d hsa-let-7e hsa-let-7g hsa-let-7i hsa-mir-100 hsa-mir-106a hsa-mir-106b hsa-mir-107 hsa-mir-10a hsa-mir-10b hsa-mir-1179 hsa-mir-1180 hsa-mir-1181 hsa-mir-1183 hsa-mir-1202 hsa-mir-1207 hsa-mir-122 hsa-mir-1224 hsa-mir-1227 hsa-mir-1228 hsa-mir-1229 hsa-mir-1231 hsa-mir-1234 hsa-mir-1236 hsa-mir-1245a
hsa-mir-1245b hsa-mir-1246 hsa-mir-1247 hsa-mir-1249 hsa-mir-1256 hsa-mir-1258 hsa-mir-125a hsa-mir-126 hsa-mir-1260a hsa-mir-1266 hsa-mir-127 hsa-mir-1271 hsa-mir-1273c hsa-mir-1275 hsa-mir-1286 hsa-mir-1287 hsa-mir-1290 hsa-mir-1293 hsa-mir-1296 hsa-mir-1297 hsa-mir-1299 hsa-mir-1301 hsa-mir-1303 hsa-mir-1305 hsa-mir-130a
hsa-mir-130b hsa-mir-132 hsa-mir-1322 hsa-mir-1323 hsa-mir-133b hsa-mir-134 hsa-mir-135b hsa-mir-136 hsa-mir-137 hsa-mir-139 hsa-mir-140 hsa-mir-141 hsa-mir-142 hsa-mir-143 hsa-mir-144 hsa-mir-145 hsa-mir-1469 hsa-mir-146b hsa-mir-1471 hsa-mir-147a hsa-mir-147b hsa-mir-148a hsa-mir-148b hsa-mir-149 hsa-mir-150
hsa-mir-151a hsa-mir-151b hsa-mir-152 hsa-mir-154 hsa-mir-155 hsa-mir-15b hsa-mir-16-1 hsa-mir-17 hsa-mir-181c hsa-mir-181d hsa-mir-182 hsa-mir-1827 hsa-mir-183 hsa-mir-184 hsa-mir-185 hsa-mir-186 hsa-mir-187 hsa-mir-188 hsa-mir-18a hsa-mir-18b hsa-mir-1909 hsa-mir-190a hsa-mir-190b hsa-mir-191 hsa-mir-1915
hsa-mir-192 hsa-mir-193a hsa-mir-193b hsa-mir-195 hsa-mir-196b hsa-mir-197 hsa-mir-198 hsa-mir-199b hsa-mir-19a hsa-mir-200a hsa-mir-200b hsa-mir-200c hsa-mir-202 hsa-mir-204 hsa-mir-205 hsa-mir-208a hsa-mir-208b hsa-mir-20a hsa-mir-20b hsa-mir-21 hsa-mir-210 hsa-mir-211 hsa-mir-2110 hsa-mir-212 hsa-mir-214
hsa-mir-215 hsa-mir-216a hsa-mir-216b hsa-mir-217 hsa-mir-22 hsa-mir-221 hsa-mir-222 hsa-mir-223 hsa-mir-224 hsa-mir-2355 hsa-mir-23a hsa-mir-23b hsa-mir-25 hsa-mir-26b hsa-mir-27a hsa-mir-27b hsa-mir-28 hsa-mir-2861 hsa-mir-296 hsa-mir-297 hsa-mir-298 hsa-mir-299 hsa-mir-29a hsa-mir-29c hsa-mir-300
hsa-mir-301a hsa-mir-301b hsa-mir-302a hsa-mir-302b hsa-mir-302c hsa-mir-302d hsa-mir-302e hsa-mir-302f hsa-mir-30a hsa-mir-30b hsa-mir-30d hsa-mir-30e hsa-mir-31 hsa-mir-3148 hsa-mir-3151 hsa-mir-3163 hsa-mir-3186 hsa-mir-3196 hsa-mir-32 hsa-mir-320a hsa-mir-320e hsa-mir-323a hsa-mir-323b hsa-mir-324 hsa-mir-325
hsa-mir-326 hsa-mir-328 hsa-mir-330 hsa-mir-331 hsa-mir-335 hsa-mir-337 hsa-mir-338 hsa-mir-339 hsa-mir-33a hsa-mir-33b hsa-mir-340 hsa-mir-342 hsa-mir-345 hsa-mir-346 hsa-mir-34a hsa-mir-34b hsa-mir-34c hsa-mir-361 hsa-mir-362 hsa-mir-363 hsa-mir-365a hsa-mir-365b hsa-mir-367 hsa-mir-369 hsa-mir-370
hsa-mir-371a hsa-mir-372 hsa-mir-373 hsa-mir-374a hsa-mir-374b hsa-mir-375 hsa-mir-376b hsa-mir-376c hsa-mir-377 hsa-mir-378a hsa-mir-378b hsa-mir-378c hsa-mir-378e hsa-mir-378f hsa-mir-378g hsa-mir-378h hsa-mir-378i hsa-mir-379 hsa-mir-381 hsa-mir-382 hsa-mir-383 hsa-mir-384 hsa-mir-3940 hsa-mir-409 hsa-mir-410
hsa-mir-411 hsa-mir-421 hsa-mir-422a hsa-mir-423 hsa-mir-425 hsa-mir-4257 hsa-mir-429 hsa-mir-4306 hsa-mir-431 hsa-mir-432 hsa-mir-433 hsa-mir-448 hsa-mir-449a hsa-mir-449b hsa-mir-449c hsa-mir-450b hsa-mir-451a hsa-mir-451b hsa-mir-452 hsa-mir-454 hsa-mir-455 hsa-mir-483 hsa-mir-484 hsa-mir-485 hsa-mir-487a
hsa-mir-487b hsa-mir-488 hsa-mir-489 hsa-mir-490 hsa-mir-491 hsa-mir-492 hsa-mir-493 hsa-mir-494 hsa-mir-495 hsa-mir-497 hsa-mir-498 hsa-mir-499a hsa-mir-499b hsa-mir-500a hsa-mir-500b hsa-mir-501 hsa-mir-502 hsa-mir-503 hsa-mir-504 hsa-mir-505 hsa-mir-506 hsa-mir-507 hsa-mir-508 hsa-mir-510 hsa-mir-511
hsa-mir-513b hsa-mir-513c hsa-mir-517a hsa-mir-517c hsa-mir-518b hsa-mir-518c hsa-mir-518e hsa-mir-518f hsa-mir-519b hsa-mir-519c hsa-mir-519d hsa-mir-519e hsa-mir-520a hsa-mir-520b hsa-mir-520c hsa-mir-520d hsa-mir-520e hsa-mir-520f hsa-mir-520g hsa-mir-520h hsa-mir-522 hsa-mir-523 hsa-mir-524 hsa-mir-525 hsa-mir-526b
hsa-mir-527 hsa-mir-532 hsa-mir-539 hsa-mir-542 hsa-mir-544a hsa-mir-544b hsa-mir-545 hsa-mir-548b hsa-mir-548c hsa-mir-551a hsa-mir-552 hsa-mir-557 hsa-mir-561 hsa-mir-564 hsa-mir-567 hsa-mir-569 hsa-mir-570 hsa-mir-571 hsa-mir-572 hsa-mir-574 hsa-mir-575 hsa-mir-577 hsa-mir-582 hsa-mir-583 hsa-mir-584
hsa-mir-589 hsa-mir-590 hsa-mir-591 hsa-mir-592 hsa-mir-593 hsa-mir-595 hsa-mir-596 hsa-mir-598 hsa-mir-599 hsa-mir-600 hsa-mir-601 hsa-mir-602 hsa-mir-603 hsa-mir-605 hsa-mir-608 hsa-mir-610 hsa-mir-611 hsa-mir-612 hsa-mir-614 hsa-mir-615 hsa-mir-616 hsa-mir-617 hsa-mir-619 hsa-mir-621 hsa-mir-622
hsa-mir-624 hsa-mir-625 hsa-mir-627 hsa-mir-628 hsa-mir-629 hsa-mir-630 hsa-mir-632 hsa-mir-633 hsa-mir-635 hsa-mir-636 hsa-mir-637 hsa-mir-638 hsa-mir-640 hsa-mir-641 hsa-mir-642a hsa-mir-642b hsa-mir-646 hsa-mir-647 hsa-mir-648 hsa-mir-650 hsa-mir-652 hsa-mir-654 hsa-mir-655 hsa-mir-657 hsa-mir-658
hsa-mir-659 hsa-mir-660 hsa-mir-661 hsa-mir-662 hsa-mir-663a hsa-mir-663b hsa-mir-668 hsa-mir-671 hsa-mir-675 hsa-mir-708 hsa-mir-711 hsa-mir-718 hsa-mir-744 hsa-mir-758 hsa-mir-760 hsa-mir-765 hsa-mir-766 hsa-mir-767 hsa-mir-769 hsa-mir-873 hsa-mir-874 hsa-mir-885 hsa-mir-922 hsa-mir-92b hsa-mir-93
hsa-mir-933 hsa-mir-935 hsa-mir-938 hsa-mir-942 hsa-mir-944 hsa-mir-95 hsa-mir-96 hsa-mir-98 hsa-mir-99a hsa-mir-99b
